Seckel syndrome 9
Homo sapiens, Rat Genome Database disease ontology annotations

A Seckel syndrome that has material basis in homozygous mutation in the TRAIP gene on chromosome 3p21.

Identifier: DOID:0070005
Synonyms: SCKL9
Parent terms: is a Seckel syndrome
Evidence codes: IAGP association of genotype and phenotype

Genes annotated directly (1):
- TRAIP (TRAF interacting protein): IAGP from ClinVar; IAGP from OMIM; IAGP from ClinVar PMID:17576681; 3 more
